RPL7 (Homo sapiens): relations recorded in curated interaction databases

RPL7 interacts with AAR2 (BioGRID) [PMID 28515276]; AARS1 (HPRD) [PMID 16263121]; ABCE1 (BioGRID) [PMID 26344197]; ACE2 (BioGRID) [PMID 36057605]; ACIN1 (BioGRID) [PMID 26344197]; ACTA1 (IntAct) [PMID 26184334]; ACTB (IntAct) [PMID 15047060]; ACTG1 (HPRD) [PMID 16263121]; ACTN1 (HPRD) [PMID 16263121]; ADARB1 (BioGRID) [PMID 33961781]; AGO1 (IntAct) [PMID 17932509]; AGO2 (IntAct) [PMID 17932509]; AGR2 (BioGRID) [PMID 30575818]; ALDOA (HPRD) [PMID 16263121]; ANLN (BioGRID) [PMID 31586073]; ANXA1 (IntAct) [PMID 15047060]; ANXA2 (IntAct) [PMID 15047060]; ANXA6 (IntAct) [PMID 15047060]; API5 (BioGRID) [PMID 27684187]; ARAF (BioGRID) [PMID 29777862]; ARF1 (BioGRID) [PMID 35844135]; ARIH2 (BioGRID) [PMID 31253590]; ARL10 (BioGRID) [PMID 35844135]; ARNT (BioGRID) [PMID 27684187]; ARRB2 (IntAct/BioGRID) [PMID 17620599].
RPL7 interacts with ATG13 (BioGRID) [PMID 35271311]; ATG16L1 (BioGRID) [PMID 37689310]; ATP5F1A (IntAct) [PMID 15047060]; ATXN2 (IntAct) [PMID 26184334]; AURKB (BioGRID) [PMID 31586073]; BAG1 (BioGRID) [PMID 34428256]; BAG5 (BioGRID) [PMID 32850835]; BAP1 (BioGRID) [PMID 35446349]; BCAR1 (IntAct) [PMID 28007913]; BIRC3 (BioGRID) [PMID 30948266]; BMI1 (IntAct/BioGRID) [PMID 28514442, 33961781, 34316702]; BMP4 (BioGRID) [PMID 27684187]; BRCA1 (BioGRID) [PMID 26831064]; BRD4 (BioGRID) [PMID 31239290]; BRD7 (BioGRID) [PMID 30940648]; BRIX1 (BioGRID) [PMID 26344197]; BTF3 (BioGRID) [PMID 33644029]; BTRC (BioGRID) [PMID 36199071]; CAND1 (BioGRID) [PMID 21145461]; CANX (IntAct) [PMID 17258209]; CAPRIN1 (BioGRID) [PMID 26344197, 35271311]; CAPZB (BioGRID) [PMID 35271311]; CBX2 (IntAct/BioGRID) [PMID 28514442, 33961781]; CCDC140 (BioGRID) [PMID 33961781]; CCDC8 (BioGRID) [PMID 24711643].
RPL7 interacts with CCNF (BioGRID) [PMID 33729478, 36114006]; CD4 (IntAct/BioGRID) [PMID 15047060]; CDC73 (BioGRID) [PMID 27462432]; CDK2 (BioGRID) [PMID 21319273]; CDK5RAP2 (IntAct) [PMID 35709258]; CDK7 (BioGRID) [PMID 36042349]; CDK9 (BioGRID) [PMID 26209609]; CEP135 (IntAct) [PMID 35709258]; CEP250 (BioGRID) [PMID 23443559]; CEP63 (IntAct) [PMID 35709258]; CFTR (IntAct/BioGRID) [PMID 26618866, 29924966, 36012204]; CHD3 (BioGRID) [PMID 28977666]; CHD4 (BioGRID) [PMID 28977666]; CHMP4B (BioGRID) [PMID 31586073]; CHMP4C (BioGRID) [PMID 31586073]; CIT (BioGRID) [PMID 31586073]; CNBP (IntAct/BioGRID) [PMID 28514442, 33961781]; CNOT1 (BioGRID) [PMID 34887419]; COPS5 (BioGRID) [PMID 21145461]; CRY1 (IntAct) [PMID 23133559]; CSNK2A1 (BioGRID) [PMID 35271311]; CTBP1 (IntAct) [PMID 31041561]; CTCF (IntAct/BioGRID) [PMID 34591612, 35271311]; CUL2 (BioGRID) [PMID 21145461]; CUL3 (BioGRID) [PMID 21145461, 35563538].
RPL7 interacts with CUL4B (BioGRID) [PMID 21145461]; CUL5 (BioGRID) [PMID 21145461]; CUL7 (BioGRID) [PMID 24711643]; CYLD (BioGRID) [PMID 27591049]; DARS1-AS1 (BioGRID) [PMID 31289203]; DCAF1 (IntAct/BioGRID) [PMID 28514442, 33961781]; DCP1B (IntAct) [PMID 26184334]; DDRGK1 (BioGRID) [PMID 32807901]; DDX21 (BioGRID) [PMID 22939629]; DDX24 (BioGRID) [PMID 26344197, 35864588]; DDX3X (IntAct) [PMID 15047060]; DDX5 (IntAct) [PMID 15047060, 26184334]; DDX6 (IntAct) [PMID 26184334]; DHRS2 (IntAct) [PMID 15047060]; DIMT1 (BioGRID) [PMID 27684187]; DKC1 (IntAct/BioGRID) [PMID 28514442]; DNAJC1 (BioGRID) [PMID 33957083]; DNAJC15 (BioGRID) [PMID 33957083]; DNAJC16 (BioGRID) [PMID 33957083]; DNAJC19 (BioGRID) [PMID 33957083]; DNAJC2 (BioGRID) [PMID 33957083, 35271311]; DNAJC25 (BioGRID) [PMID 33957083]; DNAJC8 (BioGRID) [PMID 33957083]; DOT1L (BioGRID) [PMID 35850772]; DRG1 (BioGRID) [PMID 33957083, 35271311].
RPL7 interacts with DTX3 (BioGRID) [PMID 33403043]; DUX4 (IntAct/BioGRID) [PMID 26816005]; DYRK2 (BioGRID) [PMID 19287380]; EBNA1BP2 (BioGRID) [PMID 22939629]; ECT2 (BioGRID) [PMID 31586073]; EDC3 (IntAct) [PMID 26184334]; EDC4 (IntAct) [PMID 26184334]; EED (BioGRID) [PMID 24457600]; EEF1A1 (BioGRID) [PMID 26344197]; EEF1B2 (IntAct) [PMID 15047060]; EEF2 (BioGRID/HPRD) [PMID 16263121, 22939629]; EFTUD2 (BioGRID) [PMID 28515276]; EGFR (BioGRID) [PMID 28065597]; EIF2S3 (BioGRID) [PMID 35271311]; EIF3B (IntAct) [PMID 15047060]; EIF3C (IntAct/BioGRID) [PMID 15047060, 26344197]; EIF3D (IntAct) [PMID 15047060]; EIF3E (IntAct) [PMID 15047060]; EIF3H (HPRD) [PMID 16263121]; EIF3I (IntAct) [PMID 15047060]; EIF3K (IntAct) [PMID 15047060]; EIF3M (IntAct/HPRD) [PMID 15047060, 16263121]; EIF4A2 (IntAct) [PMID 15047060]; EIF4A3 (IntAct/BioGRID) [PMID 23084401]; EIF4ENIF1 (IntAct) [PMID 26184334].
RPL7 interacts with EIF6 (BioGRID) [PMID 22939629]; EMC4 (BioGRID) [PMID 27342126, 35271311]; EMC9 (BioGRID) [PMID 35271311]; ENO1 (IntAct) [PMID 15047060]; ENY2 (BioGRID) [PMID 35271311]; EPHA1 (IntAct/BioGRID) [PMID 35384245]; ESR1 (IntAct/BioGRID) [PMID 20308691, 21182205]; ESR2 (IntAct) [PMID 21182203]; EZH2 (BioGRID) [PMID 36517590]; FAM90A1 (IntAct) [PMID 35016035]; FANCD2 (BioGRID) [PMID 31180492]; FARSB (IntAct) [PMID 15047060]; FASN (HPRD) [PMID 16263121]; FAU (IntAct) [PMID 25901680, 29143818]; FBL (BioGRID) [PMID 22939629]; FBP1 (BioGRID) [PMID 32041737]; FBXO42 (BioGRID) [PMID 36129980]; FBXW7 (BioGRID) [PMID 33658012]; FGD1 (IntAct/BioGRID) [PMID 30021884]; FGD5 (BioGRID) [PMID 33762435]; FLNA (HPRD) [PMID 16263121]; FN1 (IntAct/BioGRID) [PMID 19738201]; FOLR1 (BioGRID) [PMID 34185411]; FOXA1 (BioGRID) [PMID 30572598]; FUS (IntAct) [PMID 27460707].
RPL7 interacts with FZR1 (BioGRID) [PMID 33306668]; G3BP2 (BioGRID) [PMID 35271311]; GABARAPL2 (IntAct) [PMID 20562859]; GAPDH (IntAct/HPRD) [PMID 15047060, 16263121]; GCN1 (BioGRID) [PMID 36638793]; GNAI2 (IntAct/HPRD) [PMID 15047060, 16263121]; GNL1 (BioGRID) [PMID 26344197]; GNL3 (BioGRID) [PMID 22939629, 26344197]; GRB2 (IntAct) [PMID 12577067]; GRSF1 (BioGRID) [PMID 32877691]; GRWD1 (BioGRID) [PMID 29991511]; GZF1 (IntAct/BioGRID) [PMID 28514442, 33961781]; H2AB2 (BioGRID) [PMID 33961781]; H2AB3 (BioGRID) [PMID 33961781]; H2AC7 (BioGRID) [PMID 22939629]; H2BC10 (IntAct) [PMID 15047060]; H2BC4 (IntAct) [PMID 15047060]; H2BC6 (IntAct) [PMID 15047060]; H2BC7 (IntAct) [PMID 15047060]; H2BC8 (IntAct) [PMID 15047060]; H4C1 (BioGRID) [PMID 30804502]; H4C11 (BioGRID) [PMID 30804502]; H4C12 (BioGRID) [PMID 30804502]; H4C13 (BioGRID) [PMID 30804502]; H4C14 (BioGRID) [PMID 30804502].
RPL7 interacts with H4C15 (BioGRID) [PMID 30804502]; H4C16 (BioGRID) [PMID 30804502]; H4C2 (BioGRID) [PMID 30804502]; H4C3 (BioGRID) [PMID 30804502]; H4C4 (BioGRID) [PMID 30804502]; H4C5 (BioGRID) [PMID 30804502]; H4C6 (BioGRID) [PMID 30804502]; H4C8 (BioGRID) [PMID 30804502]; H4C9 (BioGRID) [PMID 30804502]; HDAC5 (BioGRID) [PMID 21081666]; HDAC6 (BioGRID) [PMID 35676659]; HERC5 (BioGRID) [PMID 27926780]; HEXIM1 (BioGRID) [PMID 29845934]; HMGB1 (IntAct/BioGRID) [PMID 29721183]; HNF1B (BioGRID) [PMID 27684187]; HNF4A (BIND) [PMID 14988562]; HNRNPA1 (IntAct) [PMID 15047060]; HNRNPA2B1 (IntAct) [PMID 15047060]; HNRNPD (IntAct) [PMID 15047060]; HNRNPH1 (IntAct) [PMID 15047060, 26184334]; HNRNPH2 (IntAct) [PMID 26184334]; HNRNPM (IntAct/BioGRID) [PMID 22939629, 30021884]; HNRNPR (BioGRID) [PMID 26344197]; HNRNPU (IntAct/BioGRID) [PMID 22939629, 26496610]; HRAS (IntAct) [PMID 34591642].
RPL7 interacts with HSF1 (BioGRID) [PMID 36339263]; HSP90AA1 (IntAct/BioGRID) [PMID 15047060, 16263121, 22939629]; HSP90AA5P (BioGRID) [PMID 22939629]; HSP90AB1 (IntAct/BioGRID/HPRD) [PMID 15047060, 16263121]; HSPA1A (HPRD) [PMID 16263121]; HSPA1B (HPRD) [PMID 16263121]; HSPA5 (BioGRID) [PMID 36042349]; HSPA8 (IntAct/BioGRID) [PMID 15047060, 26344197, 32687490]; HSPD1 (IntAct) [PMID 15047060]; HSPH1 (HPRD) [PMID 16263121]; HYOU1 (IntAct/BioGRID) [PMID 30021884]; HYPK (BioGRID) [PMID 27067261]; IARS2 (HPRD) [PMID 16263121]; IFI16 (BioGRID) [PMID 31665637]; IL7R (BioGRID) [PMID 23151878]; ILF2 (BioGRID) [PMID 22939629]; ILF3 (BioGRID) [PMID 22939629, 35271311]; INO80B (BioGRID) [PMID 28561026]; INS (BioGRID) [PMID 32457219]; IPO5 (IntAct/BioGRID) [PMID 20828572]; JUN (IntAct) [PMID 25609649]; KBTBD4 (BioGRID) [PMID 33417871]; KDF1 (BioGRID) [PMID 32239614]; KIF14 (BioGRID) [PMID 31586073]; KIF20A (BioGRID) [PMID 31586073].
RPL7 interacts with KIF23 (BioGRID) [PMID 31586073]; KIF2C (IntAct/BioGRID) [PMID 26496610]; KMT5A (IntAct/BioGRID) [PMID 24981860]; KPNB1 (IntAct) [PMID 15047060]; KRAS (BioGRID) [PMID 27684187]; KRI1 (BioGRID) [PMID 33961781]; KRR1 (IntAct/BioGRID) [PMID 28514442, 33961781]; L1TD1 (IntAct) [PMID 25702638]; LARP7 (BioGRID) [PMID 29845934]; LARS1 (BioGRID) [PMID 27684187]; LCK (IntAct) [PMID 15047060]; LDHA (HPRD) [PMID 16263121]; LGALS9 (BioGRID) [PMID 31995728]; LGR4 (BioGRID) [PMID 24639526]; LIN28A (IntAct) [PMID 34816099]; LOXL2 (BioGRID) [PMID 31409639]; LRPPRC (IntAct) [PMID 15047060]; LSM12 (IntAct) [PMID 26184334]; LSM14A (IntAct) [PMID 26184334]; LSM2 (IntAct) [PMID 26184334]; LTN1 (BioGRID) [PMID 27926780]; MAD2L2 (BioGRID) [PMID 30154076]; MAFB (BioGRID) [PMID 31822558]; MAGEB10 (IntAct/BioGRID) [PMID 28514442]; MAGEB2 (BioGRID) [PMID 33961781].
RPL7 interacts with MAGOH (IntAct/BioGRID) [PMID 23084401]; MAP1B (IntAct) [PMID 26184334]; MAP1LC3B (BioGRID) [PMID 31006538]; MAP2K1 (BioGRID) [PMID 27684187]; MAP2K3 (BioGRID) [PMID 27684187]; MAP3K1 (IntAct) [PMID 14743216]; MAP3K14 (IntAct/BioGRID) [PMID 14743216, 31980649]; MAPKAP1 (IntAct) [PMID 21376236]; MAPRE1 (BioGRID) [PMID 35271311]; MAPT (IntAct) [PMID 26269332, 35063084]; MATN2 (BioGRID) [PMID 27684187]; MATR3 (BioGRID) [PMID 26344197, 29511296]; MCM2 (BioGRID) [PMID 25963833]; MCRIP1 (IntAct) [PMID 26184334]; MCRIP2 (IntAct) [PMID 26184334]; MDH1 (HPRD) [PMID 16263121]; MEPCE (BioGRID) [PMID 29845934]; METAP2 (BioGRID) [PMID 35271311]; METTL14 (IntAct/BioGRID) [PMID 29507755]; MICALL2 (BioGRID) [PMID 36307841]; MME (IntAct) [PMID 15047060]; MRPL13 (IntAct/BioGRID) [PMID 28514442]; MRPL27 (IntAct/BioGRID) [PMID 28514442]; MRPS7 (IntAct/BioGRID) [PMID 28514442, 33961781]; MSX2 (BioGRID) [PMID 35356984].
RPL7 interacts with MTCH2 (BioGRID) [PMID 27684187]; MTDH (IntAct/BioGRID) [PMID 34591612]; MTF1 (BioGRID) [PMID 28416769]; MTHFD1 (BioGRID/HPRD) [PMID 16263121, 26344197]; MTOR (IntAct) [PMID 21376236]; MYBBP1A (BioGRID) [PMID 22939629, 33961781]; MYC (BioGRID) [PMID 29467282, 35013218, 36424410]; MYCN (BioGRID) [PMID 35013218]; MYG1 (HPRD) [PMID 16263121]; MYH9 (HPRD) [PMID 16263121]; MYL12A (IntAct) [PMID 15047060]; MYL6 (IntAct) [PMID 15047060]; NAA40 (BioGRID) [PMID 33916271]; NANS (HPRD) [PMID 16263121]; NCAPD3 (IntAct) [PMID 29028794]; NCAPH (BioGRID) [PMID 35271311]; NCBP1 (IntAct) [PMID 32960270]; NCBP2 (IntAct) [PMID 32960270]; NCBP3 (IntAct) [PMID 32960270]; NCL (IntAct/BioGRID) [PMID 15047060, 22939629, 26344197, 27049334]; NDN (BioGRID) [PMID 32529326]; NEDD8 (IntAct) [PMID 18274552]; NEIL1 (BioGRID) [PMID 33961781]; NEK4 (IntAct/BioGRID) [PMID 25798074]; NFKB2 (IntAct) [PMID 14743216].
RPL7 interacts with NFKBIB (IntAct) [PMID 14743216]; NFX1 (BioGRID) [PMID 31059266]; NGB (BioGRID) [PMID 31405213]; NGRN (IntAct/BioGRID) [PMID 28514442, 33961781]; NIFK (BioGRID) [PMID 22939629]; NIN (BioGRID) [PMID 28718761]; NKRF (BioGRID) [PMID 33961781]; NLRP7 (BioGRID) [PMID 33838681]; NOC4L (IntAct/BioGRID) [PMID 28514442, 33961781]; NOM1 (IntAct) [PMID 21576267]; NOP2 (BioGRID) [PMID 22939629, 33961781]; NOP53 (BioGRID) [PMID 33961781]; NOP56 (IntAct/BioGRID) [PMID 12777385, 22939629, 26496610]; NOP58 (BioGRID) [PMID 22939629]; NOS2 (BioGRID) [PMID 23438482]; NPM1 (IntAct/BioGRID) [PMID 15047060, 26496610]; NR2C2 (BioGRID) [PMID 30463901]; NR4A1 (IntAct/BioGRID) [PMID 21900206]; NSA2 (IntAct/BioGRID) [PMID 28514442]; NTRK1 (BioGRID) [PMID 25921289]; NUDCD2 (BioGRID) [PMID 32665550]; NUFIP2 (IntAct) [PMID 26184334]; NUMA1 (HPRD) [PMID 16263121]; OBSL1 (BioGRID) [PMID 24711643]; OGT (BioGRID) [PMID 32994395].
RPL7 interacts with OTUD6B (BioGRID) [PMID 36059274]; PA2G4 (IntAct) [PMID 33479117]; PABPC1 (IntAct/BioGRID) [PMID 22939629, 24981860, 26184334, 26344197]; PABPC3 (IntAct) [PMID 26184334]; PABPC4 (IntAct/BioGRID) [PMID 26184334, 26344197]; PAGE4 (BioGRID) [PMID 32698014]; PAK4 (IntAct) [PMID 29100370]; PAN2 (BioGRID) [PMID 23398456]; PCBP1 (BioGRID) [PMID 27684187]; PDZD8 (BioGRID) [PMID 35271311]; PES1 (BioGRID) [PMID 26344197]; PGK1 (HPRD) [PMID 16263121]; PHB1 (IntAct/BioGRID) [PMID 15047060, 19725029, 27025967]; PHC2 (IntAct/BioGRID/HPRD) [PMID 16169070, 28514442, 33961781]; PIH1D1 (IntAct/BioGRID) [PMID 24656813, 28515276]; PIK3R4 (BioGRID) [PMID 35271311]; PINK1 (BioGRID) [PMID 31300519]; PKM (HPRD) [PMID 16263121]; POC5 (IntAct) [PMID 35709258]; POLR2C (BioGRID) [PMID 34079125]; POP1 (IntAct/BioGRID) [PMID 28514442]; PPIE (BioGRID) [PMID 27684187]; PPP1CA (BioGRID) [PMID 29669786]; PPP1CC (BioGRID) [PMID 23080069, 30344098]; PPP6C (BioGRID) [PMID 27684187].
RPL7 interacts with PPT1 (BioGRID) [PMID 26217791]; PRC1 (BioGRID) [PMID 31586073]; PRKDC (HPRD) [PMID 16263121]; PRKN (BioGRID) [PMID 24244333, 32929329, 35256949, 35509820]; PRKRA (BioGRID) [PMID 33961781]; PRMT1 (BioGRID) [PMID 34728620]; PRPF8 (BioGRID) [PMID 28515276]; PSAT1 (HPRD) [PMID 16263121]; PSMB10 (BioGRID) [PMID 35271311]; PSMB5 (HPRD) [PMID 16263121]; PSPC1 (BioGRID) [PMID 35271311]; PTEN (BioGRID) [PMID 26561776, 32249768]; PTPN6 (IntAct/BioGRID) [PMID 31980649]; PXN (BIND) [PMID 15163412]; PYHIN1 (BioGRID) [PMID 28077445]; RACK1 (IntAct/BioGRID) [PMID 15047060, 21376236, 25901680, 26344197, 29143818, 35271311]; RAF1 (BioGRID) [PMID 36244648]; RALY (IntAct/BioGRID) [PMID 28514442]; RAN (IntAct/BioGRID) [PMID 15047060, 20828572]; RARA (BioGRID) [PMID 26496610]; RBM19 (IntAct/BioGRID) [PMID 28514442, 33961781]; RBM39 (BioGRID) [PMID 28302793, 35271311]; RBM42 (BioGRID) [PMID 35271311]; RBM8A (BioGRID) [PMID 35271311]; RBX1 (BioGRID) [PMID 30349055].
RPL7 interacts with RC3H1 (BioGRID) [PMID 26170170, 30209976]; RC3H2 (BioGRID) [PMID 30209976]; RCHY1 (BioGRID) [PMID 34091597]; RECQL4 (BioGRID) [PMID 29229926, 34921745]; RELA (IntAct) [PMID 14743216]; REST (BioGRID) [PMID 27976729]; RICTOR (IntAct) [PMID 21376236]; RIN3 (BioGRID) [PMID 32552912]; RIOK1 (BioGRID) [PMID 21081503]; RNF113A (BioGRID) [PMID 35819319]; RNF123 (BioGRID) [PMID 29676528]; RNF2 (BioGRID) [PMID 24457600]; RNF25 (BioGRID) [PMID 36638793]; RNF38 (BioGRID) [PMID 35568845]; RNF8 (BioGRID) [PMID 35831895]; RNPS1 (BioGRID) [PMID 26344197]; RPA1 (BioGRID) [PMID 24332808]; RPA2 (BioGRID) [PMID 24332808]; RPA3 (BioGRID) [PMID 24332808]; RPL10 (IntAct/BioGRID) [PMID 22939629, 26344197, 26496610]; RPL10A (IntAct/BioGRID) [PMID 22939629, 25901680, 26344197, 29143818]; RPL10L (IntAct/BioGRID) [PMID 22939629, 25901680, 29143818, 33479117]; RPL11 (IntAct/BioGRID) [PMID 15047060, 22939629, 25901680, 26344197, 29143818, 33479117 and 2 more]; RPL12 (BioGRID) [PMID 22939629, 26344197]; RPL13 (IntAct/BioGRID) [PMID 22939629, 25901680, 26344197, 29143818, 33479117, 33961781].
RPL7 interacts with RPL13A (IntAct/BioGRID) [PMID 25901680, 26184334, 26344197, 29143818, 33479117]; RPL14 (IntAct/BioGRID) [PMID 22939629, 25901680, 26184334, 26344197, 29143818, 33479117]; RPL15 (IntAct/BioGRID) [PMID 22939629, 25901680, 26344197, 29143818, 33479117]; RPL17 (IntAct/BioGRID) [PMID 22939629, 25901680, 26344197, 29143818, 33479117]; RPL18 (IntAct/BioGRID) [PMID 15047060, 22939629, 25901680, 26344197, 29143818, 33479117]; RPL18A (IntAct/BioGRID) [PMID 22939629, 25901680, 26344197, 29143818, 33479117]; RPL19 (IntAct/BioGRID) [PMID 22939629, 25901680, 26344197, 29143818, 33479117]; RPL21 (IntAct/BioGRID) [PMID 22939629, 25901680, 26344197, 29143818, 33479117]; RPL22 (IntAct/BioGRID) [PMID 15047060, 22939629, 25901680, 26344197, 29143818, 33479117]; RPL23 (IntAct/BioGRID) [PMID 22939629, 25901680, 26344197, 29143818]; RPL23A (IntAct/BioGRID) [PMID 22939629, 25901680, 26344197, 29143818, 33479117]; RPL24 (IntAct/BioGRID) [PMID 22939629, 25901680, 26184334, 26344197, 29143818, 33479117]; RPL26 (IntAct/BioGRID) [PMID 21376236, 25901680, 28514442, 29143818, 33479117, 33961781]; RPL26L1 (IntAct/BioGRID) [PMID 28514442, 33961781]; RPL27 (IntAct/BioGRID) [PMID 25901680, 26344197, 29143818, 33479117]; RPL27A (IntAct/BioGRID) [PMID 22939629, 25901680, 26344197, 29143818, 33479117]; RPL28 (IntAct/BioGRID) [PMID 25901680, 26344197, 29143818, 33479117]; RPL29 (IntAct/BioGRID) [PMID 25901680, 29143818, 30021884, 33479117]; RPL3 (IntAct/BioGRID) [PMID 22939629, 25901680, 26344197, 29143818, 33479117]; RPL30 (IntAct/BioGRID) [PMID 22939629, 25901680, 26344197, 29143818, 33479117]; RPL31 (IntAct/BioGRID) [PMID 22939629, 25901680, 26344197, 29143818]; RPL32 (IntAct/BioGRID) [PMID 22939629, 25901680, 26344197, 29143818, 33479117]; RPL34 (IntAct/BioGRID) [PMID 25901680, 26344197, 29143818, 33479117]; RPL35 (IntAct/BioGRID) [PMID 22939629, 24981860, 25901680, 26344197, 29143818, 33479117 and 1 more]; RPL35A (IntAct/BioGRID) [PMID 25901680, 26344197, 29143818, 33479117].
RPL7 interacts with RPL36 (IntAct/BioGRID) [PMID 22939629, 24981860, 25901680, 26344197, 29143818, 33479117 and 1 more]; RPL36A (IntAct) [PMID 25901680, 29143818, 33479117]; RPL36AL (IntAct/BioGRID) [PMID 28514442, 33961781]; RPL37 (IntAct) [PMID 25901680, 29143818, 33479117]; RPL37A (IntAct/BioGRID) [PMID 22939629, 25901680, 26344197, 29143818, 33479117]; RPL38 (IntAct/BioGRID) [PMID 22939629, 25901680, 26344197, 29143818, 33479117]; RPL39 (IntAct) [PMID 25901680, 29143818, 33479117]; RPL3L (BioGRID) [PMID 26344197]; RPL4 (IntAct/BioGRID) [PMID 22939629, 25901680, 26344197, 29143818, 33479117, 35271311]; RPL41 (IntAct) [PMID 25901680, 29143818]; RPL5 (IntAct/BioGRID/HPRD) [PMID 16263121, 22939629, 25901680, 26344197, 29143818, 33479117 and 1 more]; RPL6 (IntAct/BioGRID) [PMID 22939629, 25901680, 26344197, 29143818, 33479117]; RPL7A (IntAct/BioGRID) [PMID 15047060, 22939629, 24981860, 25901680, 26344197, 29143818 and 2 more]; RPL8 (IntAct/BioGRID) [PMID 22939629, 25901680, 26344197, 29143818, 33479117]; RPL9 (IntAct/BioGRID) [PMID 22939629, 25901680, 26344197, 29143818, 33479117]; RPL9P7 (IntAct/BioGRID) [PMID 22939629, 25901680, 26344197, 29143818, 33479117]; RPL9P8 (IntAct/BioGRID) [PMID 22939629, 25901680, 26344197, 29143818, 33479117]; RPLP0 (IntAct/BioGRID/HPRD) [PMID 15047060, 16263121, 22939629, 26344197, 33961781]; RPLP0P6 (BioGRID) [PMID 22939629]; RPLP1 (IntAct/BioGRID) [PMID 15047060, 26344197]; RPLP2 (BioGRID) [PMID 26344197]; RPS10 (IntAct/BioGRID) [PMID 15047060, 25901680, 26344197, 29143818]; RPS11 (IntAct/BioGRID) [PMID 22939629, 25901680, 26344197, 29143818]; RPS12 (IntAct/BioGRID) [PMID 15047060, 22939629, 26344197, 29143818]; RPS13 (IntAct/BioGRID) [PMID 15047060, 22939629, 25901680, 26184334, 26344197, 29143818].
RPL7 interacts with RPS14 (IntAct/BioGRID) [PMID 22939629, 25901680, 26344197, 29143818]; RPS15 (IntAct/BioGRID) [PMID 22939629, 25901680, 26344197, 29143818]; RPS15A (IntAct/BioGRID) [PMID 22939629, 25901680, 26344197, 29143818]; RPS16 (IntAct/BioGRID) [PMID 21376236, 22939629, 25901680, 26344197, 29143818, 35271311]; RPS17 (IntAct) [PMID 25901680, 29143818]; RPS18 (IntAct/BioGRID) [PMID 15047060, 25901680, 26344197, 29143818]; RPS19 (IntAct/BioGRID) [PMID 15047060, 22939629, 25901680, 26344197, 29143818]; RPS2 (IntAct/BioGRID) [PMID 22939629, 25901680, 26344197, 29143818]; RPS20 (IntAct/BioGRID) [PMID 22939629, 25901680, 26344197, 29143818]; RPS21 (IntAct/BioGRID) [PMID 22939629, 25901680, 29143818]; RPS23 (IntAct/BioGRID) [PMID 22939629, 25901680, 26344197, 29143818]; RPS24 (IntAct/BioGRID) [PMID 15047060, 22939629, 25901680, 29143818]; RPS25 (IntAct/BioGRID) [PMID 22939629, 25901680, 26344197, 29143818]; RPS26 (IntAct/BioGRID) [PMID 22939629, 25901680, 26344197, 29143818]; RPS27 (IntAct/BioGRID) [PMID 25901680, 26344197, 29143818]; RPS27A (IntAct) [PMID 25901680, 29143818]; RPS27L (BioGRID) [PMID 22939629]; RPS28 (IntAct/BioGRID) [PMID 22939629, 25901680, 29143818]; RPS29 (IntAct/BioGRID) [PMID 22939629, 25901680, 29143818]; RPS3 (IntAct/BioGRID) [PMID 22939629, 25901680, 26184334, 26344197, 29143818]; RPS3A (IntAct/BioGRID/HPRD) [PMID 15047060, 16263121, 22939629, 25901680, 26344197, 29143818]; RPS4X (IntAct/BioGRID/HPRD) [PMID 15047060, 16263121, 22939629, 25901680, 26184334, 26344197 and 1 more]; RPS5 (IntAct/BioGRID) [PMID 22939629, 25901680, 26344197, 29143818]; RPS6 (IntAct/BioGRID/HPRD) [PMID 16263121, 22939629, 25901680, 26344197, 29143818, 29568061]; RPS6KB2 (BioGRID) [PMID 30320934].
RPL7 interacts with RPS7 (IntAct/BioGRID) [PMID 15047060, 22939629, 25901680, 26344197, 29143818]; RPS8 (IntAct/BioGRID) [PMID 15047060, 22939629, 25901680, 26184334, 26344197, 29143818]; RPS9 (IntAct/BioGRID) [PMID 15047060, 25901680, 26344197, 29143818]; RPSA (IntAct/BioGRID/HPRD) [PMID 15047060, 16263121, 22939629, 25901680, 26344197, 29143818]; RRP12 (IntAct/BioGRID) [PMID 28514442, 33961781]; RRP1B (IntAct) [PMID 20926688]; RRS1 (BioGRID) [PMID 22939629]; SBDS (BioGRID) [PMID 19602484]; SEC61B (BioGRID) [PMID 35271311]; SERF2 (HPRD) [PMID 16263121]; SERPINA5 (IntAct) [PMID 24388360]; SGO1 (HPRD) [PMID 16541025]; SH3BGRL (BioGRID) [PMID 34870550]; SIRT2 (BioGRID) [PMID 35066290]; SIRT7 (BioGRID) [PMID 22586326]; SLC25A5 (BioGRID) [PMID 22939629]; SLC28A3 (IntAct) [PMID 26481311]; SMN1 (BioGRID) [PMID 19928837]; SMN2 (BioGRID) [PMID 19928837]; SNAI1 (BioGRID) [PMID 29331416]; SNCA (BioGRID) [PMID 36634849]; SNIP1 (BioGRID) [PMID 30404004]; SNRNP70 (BioGRID) [PMID 29802200]; SNU13 (BioGRID) [PMID 22939629]; SPOP (BioGRID) [PMID 32905556].
RPL7 interacts with SPPL3 (BioGRID) [PMID 33961781]; SPTAN1 (HPRD) [PMID 16263121]; SRP19 (BioGRID) [PMID 35271311]; SRP68 (BioGRID) [PMID 35271311]; SRP72 (BioGRID) [PMID 35271311]; SRP9 (BioGRID) [PMID 35271311]; SRRM2 (IntAct) [PMID 26184334]; SRSF12 (IntAct/BioGRID) [PMID 28514442, 33961781]; SRSF6 (BioGRID) [PMID 33961781]; SSB (BioGRID) [PMID 35271311]; SSRP1 (IntAct) [PMID 15047060]; STAU1 (BioGRID) [PMID 23125841, 30948266]; STIP1 (BioGRID) [PMID 33239621]; SURF6 (BioGRID) [PMID 33961781]; TARDBP (BioGRID) [PMID 20020773]; TBK1 (IntAct) [PMID 14743216]; TCP1 (HPRD) [PMID 16263121]; TFCP2 (BioGRID) [PMID 31501420]; TGFB1 (BioGRID) [PMID 27684187]; THAP7 (BioGRID) [PMID 26186194]; TMEM41B (BioGRID) [PMID 30352685]; TMPO (BioGRID) [PMID 28902428]; TMX1 (BioGRID) [PMID 22939629]; TNF (BioGRID) [PMID 27545878]; TNPO1 (IntAct) [PMID 15047060].
RPL7 interacts with TOP2A (BioGRID) [PMID 35271311]; TP53 (BioGRID) [PMID 23443559]; TPM3 (HPRD) [PMID 16263121]; TPT1 (IntAct) [PMID 27607350]; TRAF3IP1 (IntAct/BioGRID) [PMID 20391533]; TRIM23 (BioGRID) [PMID 35844135]; TRIM25 (BioGRID) [PMID 29117863]; TRIM26 (BioGRID) [PMID 33869196]; TRIM31 (BioGRID) [PMID 34650049]; TRIM37 (BioGRID) [PMID 32908313, 33194618]; TRIM67 (BioGRID) [PMID 36215168]; TRIP4 (BioGRID) [PMID 27684187]; TSPYL2 (IntAct/BioGRID) [PMID 28514442, 33961781]; TUBA1A (IntAct) [PMID 15047060]; TUBB (IntAct) [PMID 15047060]; TUBB4B (BioGRID) [PMID 26344197]; TUBG1 (BioGRID) [PMID 23443559]; TUBGCP4 (BioGRID) [PMID 23443559]; TUFM (BioGRID) [PMID 22939629]; UBA1 (HPRD) [PMID 16263121]; UBA52 (IntAct) [PMID 25901680, 29143818, 33479117]; UBB (IntAct) [PMID 15047060]; UBE2I (BioGRID) [PMID 19596686]; UBE3A (BioGRID) [PMID 22645313]; UBL4A (BioGRID) [PMID 23246001].
RPL7 interacts with UFL1 (BioGRID) [PMID 32807901]; UGT2B7 (IntAct) [PMID 24366439]; USP38 (IntAct/BioGRID) [PMID 19615732]; UTP23 (IntAct/BioGRID) [PMID 28514442, 33961781]; VCAM1 (IntAct/BioGRID) [PMID 19738201, 22623428]; VCP (BioGRID) [PMID 35562734]; VDAC1 (IntAct) [PMID 15047060]; VDAC2 (IntAct) [PMID 15047060]; VDAC3 (IntAct) [PMID 15047060]; VIM (IntAct) [PMID 15047060]; VRK1 (BioGRID) [PMID 28927264]; WDR12 (BioGRID) [PMID 26344197]; WDR5 (BioGRID) [PMID 33022573]; WWP2 (BioGRID) [PMID 31048545]; XPC (IntAct) [PMID 34591642]; XPO1 (HPRD) [PMID 16263121]; YAP1 (BioGRID) [PMID 27684187, 30472188, 31501420]; YBX1 (IntAct/BioGRID) [PMID 15047060, 33961781]; YWHAQ (BioGRID) [PMID 15161933]; ZBTB11 (IntAct/BioGRID) [PMID 28514442, 33961781]; ZBTB24 (IntAct/BioGRID) [PMID 28514442, 33961781]; ZBTB7A (BioGRID) [PMID 26446488]; ZC3H18 (IntAct/BioGRID) [PMID 29298432]; ZC3H8 (IntAct/BioGRID) [PMID 28514442]; ZC3HAV1 (IntAct/BioGRID) [PMID 28514442, 33961781].
RPL7 interacts with ZEB1 (BioGRID) [PMID 34462429]; ZFP62 (BioGRID) [PMID 33961781]; ZNF184 (IntAct/BioGRID) [PMID 28514442]; ZNF22 (IntAct/BioGRID) [PMID 28514442, 33961781]; ZNF346 (BioGRID) [PMID 33961781]; ZNF668 (IntAct/BioGRID) [PMID 28514442, 33961781]; ZNF689 (IntAct/BioGRID) [PMID 28514442]; ZNF7 (BioGRID/HPRD) [PMID 9268371]; ZNF746 (BioGRID) [PMID 25315684]; ZNF770 (BioGRID) [PMID 33961781]; ZNF771 (IntAct/BioGRID) [PMID 28514442, 33961781]; ZRANB1 (BioGRID) [PMID 35944360].
RPL7 is in a complex with ACTA2 (CORUM) [PMID 12777385]; ACTG2 (CORUM) [PMID 12777385]; BRIX1 (CORUM) [PMID 12777385]; DDX21 (CORUM) [PMID 12777385]; DHX9 (CORUM) [PMID 12777385]; DICER1 (CORUM) [PMID 17507929]; EBNA1BP2 (CORUM) [PMID 12777385]; EEF1A1 (CORUM) [PMID 12777385]; EEF2 (CORUM) [PMID 12777385]; EIF6 (CORUM) [PMID 17507929]; FAU (CORUM) [PMID 14681386]; FBL (CORUM) [PMID 12777385]; GNL3 (CORUM) [PMID 12777385]; H1-10 (CORUM) [PMID 12777385]; H1-3 (CORUM) [PMID 12777385]; H2BC14 (CORUM) [PMID 12777385]; HNRNPA1 (CORUM) [PMID 12777385]; HNRNPM (CORUM) [PMID 12777385]; HNRNPU (CORUM) [PMID 12777385]; IGF2BP1 (CORUM) [PMID 12777385]; ILF2 (CORUM) [PMID 12777385]; ILF3 (CORUM) [PMID 12777385]; LUC7L2 (CORUM) [PMID 12777385]; LYAR (CORUM) [PMID 12777385]; MOV10 (CORUM) [PMID 17507929].
RPL7 is in a complex with MYBBP1A (CORUM) [PMID 12777385]; NAP1L1 (CORUM) [PMID 12777385]; NCL (CORUM) [PMID 12777385]; NOLC1 (CORUM) [PMID 12777385]; NOP56 (CORUM) [PMID 12777385]; NOP58 (CORUM) [PMID 12777385]; NPM1 (CORUM) [PMID 12777385]; PWP1 (CORUM) [PMID 12777385]; RBM28 (CORUM) [PMID 12777385]; RNA28S5 (IntAct) [PMID 14681455, 25901680, 26684695, 30075139, 34081545, 36517592]; RNA5-8S5 (IntAct) [PMID 14681455, 25901680, 26684695, 30075139, 34081545, 36517592]; RNA5S17 (IntAct) [PMID 14681455, 25901680, 26684695, 30075139, 34081545, 36517592]; RPL10 (IntAct/CORUM) [PMID 12777385, 14681386, 14681455, 25901680, 26684695, 30075139 and 2 more]; RPL10A (IntAct/CORUM) [PMID 12777385, 14681386, 14681455, 17507929, 25901680, 26684695 and 3 more]; RPL10L (IntAct) [PMID 14681455, 25901680, 30075139]; RPL11 (IntAct/CORUM) [PMID 12777385, 14681386, 14681455, 17507929, 25901680, 26684695 and 3 more]; RPL12 (IntAct/CORUM) [PMID 12777385, 14681386, 14681455, 17507929, 25901680, 26684695 and 3 more]; RPL13 (IntAct/CORUM) [PMID 12777385, 14681386, 14681455, 17507929, 25901680, 26684695 and 3 more]; RPL13A (IntAct/CORUM) [PMID 12777385, 14681386, 14681455, 25901680, 26684695, 30075139 and 2 more]; RPL14 (IntAct/CORUM) [PMID 12777385, 14681386, 14681455, 17507929, 25901680, 26684695 and 3 more]; RPL15 (IntAct/CORUM) [PMID 12777385, 14681386, 14681455, 17507929, 25901680, 26684695 and 3 more]; RPL17 (IntAct/CORUM) [PMID 12777385, 14681386, 14681455, 25901680, 26684695, 30075139 and 2 more]; RPL18 (IntAct/CORUM) [PMID 12777385, 14681386, 14681455, 25901680, 26684695, 30075139 and 2 more]; RPL18A (IntAct/CORUM) [PMID 12777385, 14681386, 14681455, 17507929, 25901680, 26684695 and 3 more]; RPL19 (IntAct/CORUM) [PMID 12777385, 14681386, 14681455, 17507929, 25901680, 26684695 and 3 more].
RPL7 is in a complex with RPL21 (IntAct/CORUM) [PMID 12777385, 14681386, 14681455, 17507929, 25901680, 26684695 and 3 more]; RPL22 (CORUM) [PMID 12777385, 14681386]; RPL23 (IntAct/CORUM) [PMID 12777385, 14681386, 14681455, 25901680, 26684695, 30075139 and 2 more]; RPL23A (IntAct/CORUM) [PMID 12777385, 14681386, 14681455, 25901680, 26684695, 30075139 and 2 more]; RPL24 (IntAct/CORUM) [PMID 12777385, 14681386, 14681455, 25901680, 26684695, 30075139 and 2 more]; RPL26 (CORUM) [PMID 12777385, 14681386]; RPL27 (IntAct/CORUM) [PMID 12777385, 14681386, 14681455, 17507929, 25901680, 26684695 and 3 more]; RPL27A (IntAct/CORUM) [PMID 12777385, 14681386, 14681455, 25901680, 26684695, 30075139 and 2 more]; RPL28 (IntAct/CORUM) [PMID 12777385, 14681386, 14681455, 17507929, 25901680, 26684695 and 3 more]; RPL29 (IntAct/CORUM) [PMID 12777385, 14681386, 14681455, 25901680, 26684695, 30075139 and 2 more]; RPL3 (IntAct/CORUM) [PMID 12777385, 14681386, 14681455, 25901680, 30075139]; RPL30 (IntAct/CORUM) [PMID 12777385, 14681386, 14681455, 17507929, 25901680, 26684695 and 3 more]; RPL31 (IntAct/CORUM) [PMID 12777385, 14681386, 14681455, 25901680, 26684695, 30075139 and 2 more]; RPL32 (IntAct/CORUM) [PMID 12777385, 14681386, 14681455, 17507929, 25901680, 26684695 and 3 more]; RPL34 (IntAct/CORUM) [PMID 14681386, 14681455, 17507929, 25901680, 26684695, 30075139 and 2 more]; RPL35 (IntAct/CORUM) [PMID 12777385, 14681386, 14681455, 25901680, 26684695, 30075139 and 2 more]; RPL35A (IntAct/CORUM) [PMID 12777385, 14681386, 14681455, 17507929, 25901680, 26684695 and 3 more]; RPL36 (IntAct/CORUM) [PMID 12777385, 14681386, 14681455, 17507929, 25901680, 26684695 and 3 more]; RPL36A (IntAct/CORUM) [PMID 12777385, 14681386, 14681455, 25901680, 26684695, 30075139 and 2 more]; RPL37 (IntAct/CORUM) [PMID 14681386, 14681455, 25901680, 26684695, 30075139, 34081545 and 1 more]; RPL37A (IntAct/CORUM) [PMID 12777385, 14681386, 14681455, 17507929, 25901680, 26684695 and 3 more]; RPL38 (IntAct/CORUM) [PMID 14681386, 14681455, 25901680, 26684695, 30075139, 34081545 and 1 more]; RPL39 (IntAct/CORUM) [PMID 12777385, 14681386, 14681455, 25901680, 26684695, 30075139 and 2 more]; RPL39L (IntAct) [PMID 14681455, 25901680, 30075139]; RPL3L (IntAct) [PMID 14681455, 25901680, 26684695, 30075139, 34081545, 36517592].
RPL7 is in a complex with RPL4 (IntAct/CORUM) [PMID 12777385, 14681386, 14681455, 25901680, 26684695, 30075139 and 2 more]; RPL41 (IntAct/CORUM) [PMID 14681386, 14681455, 25901680, 26684695, 30075139, 34081545 and 1 more]; RPL5 (IntAct/CORUM) [PMID 12777385, 14681386, 14681455, 25901680, 26684695, 30075139 and 2 more]; RPL6 (IntAct/CORUM) [PMID 12777385, 14681386, 14681455, 25901680, 26684695, 30075139 and 2 more]; RPL7A (IntAct/CORUM) [PMID 12777385, 14681386, 14681455, 17507929, 25901680, 26684695 and 3 more]; RPL8 (IntAct/CORUM) [PMID 12777385, 14681386, 14681455, 25901680, 26684695, 30075139 and 2 more]; RPL9 (IntAct/CORUM) [PMID 12777385, 14681386, 14681455, 25901680, 26684695, 30075139 and 2 more]; RPL9P7 (IntAct/CORUM) [PMID 12777385, 14681386, 14681455, 25901680, 26684695, 30075139 and 2 more]; RPL9P8 (IntAct/CORUM) [PMID 12777385, 14681386, 14681455, 25901680, 26684695, 30075139 and 2 more]; RPLP0 (IntAct/CORUM) [PMID 12777385, 14681386, 14681455, 25901680, 26684695, 30075139 and 2 more]; RPLP1 (IntAct/CORUM) [PMID 12777385, 14681386, 14681455, 17507929, 25901680, 26684695 and 3 more]; RPLP2 (IntAct/CORUM) [PMID 12777385, 14681386, 14681455, 17507929, 25901680, 26684695 and 3 more]; RPS10 (CORUM) [PMID 14681386]; RPS11 (CORUM) [PMID 12777385, 14681386]; RPS12 (CORUM) [PMID 12777385, 14681386]; RPS13 (CORUM) [PMID 12777385, 14681386]; RPS14 (CORUM) [PMID 12777385, 14681386]; RPS15 (CORUM) [PMID 12777385, 14681386]; RPS15A (CORUM) [PMID 12777385, 14681386]; RPS16 (CORUM) [PMID 12777385, 14681386]; RPS17 (CORUM) [PMID 12777385, 14681386]; RPS18 (CORUM) [PMID 12777385, 14681386]; RPS19 (CORUM) [PMID 14681386]; RPS2 (CORUM) [PMID 12777385, 14681386]; RPS20 (CORUM) [PMID 14681386].
RPL7 is in a complex with RPS21 (CORUM) [PMID 14681386]; RPS23 (CORUM) [PMID 12777385, 14681386]; RPS24 (CORUM) [PMID 12777385, 14681386]; RPS25 (CORUM) [PMID 14681386]; RPS26 (CORUM) [PMID 14681386]; RPS27 (CORUM) [PMID 14681386]; RPS27A (CORUM) [PMID 14681386]; RPS28 (CORUM) [PMID 14681386]; RPS29 (CORUM) [PMID 12777385, 14681386]; RPS3 (CORUM) [PMID 14681386]; RPS3A (CORUM) [PMID 12777385, 14681386]; RPS4X (CORUM) [PMID 14681386]; RPS4Y1 (CORUM) [PMID 14681386]; RPS5 (CORUM) [PMID 14681386]; RPS6 (CORUM) [PMID 12777385, 14681386]; RPS7 (CORUM) [PMID 12777385, 14681386]; RPS8 (CORUM) [PMID 12777385, 14681386]; RPS9 (CORUM) [PMID 12777385, 14681386]; RPSA (CORUM) [PMID 14681386]; RSL1D1 (CORUM) [PMID 12777385]; RSL24D1 (CORUM) [PMID 17507929]; SCYL2 (CORUM) [PMID 12777385]; SLC25A5 (CORUM) [PMID 12777385]; SNU13 (CORUM) [PMID 12777385]; SRP14 (CORUM) [PMID 12777385].
RPL7 is in a complex with SRPK1 (CORUM) [PMID 12777385]; TCOF1 (CORUM) [PMID 12777385]; TOP1 (CORUM) [PMID 12777385]; TUBA1A (CORUM) [PMID 12777385]; TUBB1 (CORUM) [PMID 12777385]; TUFM (CORUM) [PMID 12777385]; U2AF1 (CORUM) [PMID 12777385]; U2AF2 (CORUM) [PMID 12777385]; UBA52 (IntAct/CORUM) [PMID 14681386, 14681455, 25901680, 26684695, 30075139, 34081545 and 1 more]; YBX1 (CORUM) [PMID 12777385].